Structure: rhombomere 2
Species: Danio rerio
Database: Alliance of Genome Resources curated wild-type expression
Description: Hindbrain segment or neuromere posterior to rhombomere 1.
Identifier: ZFA:0000822
Synonyms: r2
Parent terms: is a rhombomere
Child terms with annotated genes: floor plate rhombomere 2 (5); roof plate rhombomere 2 (1); lower rhombic lip (2)
Aspect: zebrafish anatomy

Genes expressed here (97):
- akt1 (AKT serine/threonine kinase 1): (Segmentation:14-19 somites, RNA in situ) PMID:23342113
- ascl1a (achaete-scute family bHLH transcription factor 1a): (Segmentation:10-13 somites, RNA in situ) PMID:9007243
- ascl1b (achaete-scute family bHLH transcription factor 1b): (Segmentation:10-13 somites, RNA in situ) PMID:7813774; (Segmentation:14-19 somites, RNA in situ) PMID:9007241; 2 more
- auts2b (activator of transcription and developmental regulator AUTS2 b): (Segmentation:10-13 somites, RNA in situ) PMID:28626003
- btg2 (BTG anti-proliferation factor 2): (Segmentation:20-25 somites, RNA in situ); (Pharyngula:Prim-5, RNA in situ); 2 more
- ca2 (carbonic anhydrase 2): (Segmentation:20-25 somites, RNA in situ) PMID:17651720
- cdh10a (cadherin 10, type 2a (T2-cadherin)): (Pharyngula:Prim-15, RNA in situ) PMID:16488669
- chata (choline O-acetyltransferase a): (Hatching:Long-pec, RNA in situ) PMID:17941721
- cnr1 (cannabinoid receptor 1): (Hatching:Long-pec, RNA in situ) PMID:16368195; (Larval:Protruding-mouth, RNA in situ) PMID:16368195
- crabp2a (cellular retinoic acid binding protein 2, a): (Segmentation:14-19 somites, RNA in situ) PMID:15661643; (Pharyngula:Prim-5, RNA in situ) PMID:15661643
- crhb (corticotropin releasing hormone b): (Pharyngula:Prim-5, RNA in situ) PMID:17912740; (Hatching:Long-pec, RNA in situ) PMID:17912740; 1 more
- cyp26b1 (cytochrome P450 family 26 subfamily B member 1): (Pharyngula:Prim-25, RNA in situ) PMID:17616924; (Pharyngula:Prim-5, RNA in situ) PMID:15661642; 6 more
- cyp26c1 (cytochrome P450 family 26 subfamily C member 1): (Segmentation:10-13 somites, RNA in situ) PMID:15979416; (Segmentation:10-13 somites, RNA in situ) PMID:31312422; 3 more
- dab1a (DAB adaptor protein 1a): (Pharyngula:Prim-5, RNA in situ) PMID:22364494
- dact3b (dishevelled binding antagonist of beta catenin 3b): (Pharyngula:Prim-25, RNA in situ) PMID:25266145; (Hatching:Long-pec, RNA in situ) PMID:25266145; 1 more
- dbx1a (developing brain homeobox 1a): (Segmentation:10-13 somites, RNA in situ) PMID:7907015
- dlx2a (distal-less homeobox 2a): (Segmentation:26+ somites, RNA in situ) PMID:29496480
- drd2b (dopamine receptor D2b): (Pharyngula:Prim-25, RNA in situ) PMID:15188433
- dtnba (dystrobrevin, beta a): (Segmentation:10-13 somites, RNA in situ) PMID:18042440
- efnb3b (ephrin B3b): (Pharyngula:Prim-5, RNA in situ) PMID:23466355; (Pharyngula:Prim-5, RNA in situ) PMID:21533047
- egfl6 (EGF like domain multiple 6): (Pharyngula:Prim-5, RNA in situ); (Pharyngula:Prim-15, RNA in situ); 5 more
- en2b (engrailed homeobox 2b): (Pharyngula:Prim-15, RNA in situ) PMID:1363539
- epha4a (eph receptor A4a): (Segmentation:14-19 somites, RNA in situ) PMID:8575301
- epha7 (eph receptor A7): (Segmentation:20-25 somites, RNA in situ) PMID:8806819; (Segmentation:10-13 somites, RNA in situ) PMID:8806819; 1 more
- ephb4a (eph receptor B4a): (Pharyngula:Prim-5, RNA in situ) PMID:17507550; (Hatching:Long-pec, RNA in situ) PMID:17507550
- esrrb (estrogen related receptor beta): (Pharyngula:Prim-25, RNA in situ) PMID:15876195
- esrrga (estrogen related receptor gamma a): (Pharyngula:Prim-25, RNA in situ) PMID:15876195; (Pharyngula:Prim-5, RNA in situ) PMID:15876195
- etv4 (ETS variant transcription factor 4): (Segmentation:10-13 somites, RNA in situ) PMID:9671318
- fgf8a (fibroblast growth factor 8a): (Segmentation:10-13 somites, RNA in situ) PMID:16961592
- foxb1a (forkhead box B1a): (Segmentation:14-19 somites, RNA in situ) PMID:9012518
- fstl1b (follistatin like 1b): (Segmentation:14-19 somites, RNA in situ) PMID:16890217
- gad1b (glutamate decarboxylase 1b): (Hatching:Long-pec, RNA in situ) PMID:17941721
- gap43 (growth associated protein 43): (Pharyngula:Prim-5, RNA in situ) PMID:9012518
- gbx1 (gastrulation brain homeobox 1): (Segmentation:20-25 somites, RNA in situ) PMID:29289755; (Segmentation:14-19 somites, RNA in situ) PMID:29289755; 3 more
- greb1l (GREB1 like retinoic acid receptor coactivator): (Segmentation:10-13 somites, RNA in situ) PMID:21787765
- gsx1 (GS homeobox 1): (Segmentation:10-13 somites, RNA in situ) PMID:15533825
- hcrtr2 (hypocretin receptor 2): (Hatching:Long-pec, RNA in situ) PMID:17941721
- hes1 (hes family bHLH transcription factor 1): (Segmentation:14-19 somites, RNA in situ) PMID:40228713
- hoxa2b (homeobox A2b): (Segmentation:10-13 somites, RNA in situ) PMID:9425135; (Larval:Protruding-mouth, RNA in situ) PMID:16822987; 12 more
- id2a (inhibitor of DNA binding 2a): (Segmentation:14-19 somites, RNA in situ) PMID:16252281
- insm1a (INSM transcriptional repressor 1a): (Segmentation:10-13 somites, RNA in situ) PMID:16487754
- insm1b (INSM transcriptional repressor 1b): (Segmentation:10-13 somites, RNA in situ) PMID:16487754
- irx4a (iroquois homeobox 4a): (Segmentation:20-25 somites, RNA in situ) PMID:16217788
- irx4b (iroquois homeobox 4b): (Segmentation:20-25 somites, RNA in situ) PMID:16217788; (Pharyngula:Prim-5, RNA in situ) PMID:16217788
- irx5a (iroquois homeobox 5a): (Segmentation:10-13 somites, RNA in situ) PMID:16217788
- irx5b (iroquois homeobox 5b): (Segmentation:10-13 somites, RNA in situ) PMID:16217788
- isl1a (ISL LIM homeobox 1a): (Hatching:Long-pec, RNA in situ) PMID:17716875; (Larval:Protruding-mouth, RNA in situ) PMID:17716875; 1 more
- jag1a (jagged canonical Notch ligand 1a): (Hatching:Long-pec, RNA in situ) PMID:15830385
- lfng (LFNG O-fucosylpeptide 3-beta-N-acetylglucosaminyltransferase): (Segmentation:10-13 somites, RNA in situ) PMID:19553285; (Segmentation:14-19 somites, RNA in situ) PMID:19553285
- lrp8 (low density lipoprotein receptor-related protein 8, apolipoprotein e receptor): (Pharyngula:Prim-5, RNA in situ) PMID:22364494
- lzic (leucine zipper and CTNNBIP1 domain containing): (Pharyngula:Prim-5, RNA in situ) PMID:15932753
- mapta (microtubule-associated protein tau a): (Hatching:Long-pec, RNA in situ) PMID:19584432
- meis1b (Meis homeobox 1 b): (Segmentation:10-13 somites, RNA in situ) PMID:11684652; (Segmentation:20-25 somites, RNA in situ) PMID:11684652
- meis2a (Meis homeobox 2a): (Segmentation:10-13 somites, RNA in situ) PMID:11684652
- mycn (MYCN proto-oncogene, bHLH transcription factor): (Larval:Protruding-mouth, RNA in situ) PMID:15661639
- myo10 (myosin X): (Segmentation:14-19 somites, RNA in situ) PMID:18078791
- myo10l1 (myosin X, like 1): (Segmentation:14-19 somites, RNA in situ) PMID:18078791
- ncam1b (neural cell adhesion molecule 1b): (Segmentation:20-25 somites, RNA in situ) PMID:11461158
- nlgn2a (neuroligin 2a): (Pharyngula:Prim-5, RNA in situ) PMID:20063411
- nlgn2b (neuroligin 2b): (Pharyngula:Prim-5, RNA in situ) PMID:20063411
- nlgn3a (neuroligin 3a): (Pharyngula:Prim-5, RNA in situ) PMID:20063411
- nlgn3b (neuroligin 3b): (Pharyngula:Prim-5, RNA in situ) PMID:20063411
- nlgn4xb (neuroligin 4 X-linked b): (Pharyngula:Prim-5, RNA in situ) PMID:20063411
- nog2 (noggin 2): (Segmentation:14-19 somites, RNA in situ) PMID:10491267
- nr2f1a (nuclear receptor subfamily 2, group F, member 1a): (Segmentation:14-19 somites, RNA in situ) PMID:22836912
- nr2f1b (nuclear receptor subfamily 2, group F, member 1b): (Segmentation:14-19 somites, RNA in situ) PMID:22836912; (Hatching:Long-pec, RNA in situ) PMID:22836912; 1 more
- nr2f2 (nuclear receptor subfamily 2, group F, member 2): (Segmentation:10-13 somites, RNA in situ) PMID:22836912; (Segmentation:14-19 somites, RNA in situ) PMID:29945667
- otpb (orthopedia homeobox b): (Segmentation:20-25 somites, RNA in situ) PMID:17074092
- pax2a (paired box 2a): (Pharyngula:Prim-5, RNA in situ) PMID:9007241
- pax6a (paired box 6a): (Pharyngula:Prim-5, immunohistochemistry) PMID:8575301
- prdm13 (PR domain containing 13): (Pharyngula:Prim-5, RNA in situ) PMID:35390279
- prune2 (prune homolog 2 with BCH domain): (Pharyngula:Prim-5, RNA in situ) PMID:28300657
- ptf1a (pancreas associated transcription factor 1a): (Segmentation:20-25 somites, RNA in situ) PMID:32012186
- ptp4a1 (protein tyrosine phosphatase 4A1): (Pharyngula:Prim-5, RNA in situ) PMID:23641863
- reln (reelin): (Pharyngula:Prim-5, RNA in situ) PMID:22364494
- rfng (RFNG O-fucosylpeptide 3-beta-N-acetylglucosaminyltransferase): (Segmentation:20-25 somites, RNA in situ) PMID:31502954
- ryr2a (ryanodine receptor 2a (cardiac)): (Hatching:Long-pec, RNA in situ) PMID:22168922
- sb:cb11 (sb:cb11): (Segmentation:14-19 somites, RNA in situ)
- sb:cb190 (sb:cb190): (Segmentation:14-19 somites, RNA in situ)
- sb:cb81 (sb:cb81): (Segmentation:14-19 somites, RNA in situ)
- sema3d (sema domain, immunoglobulin domain (Ig), short basic domain, secreted, (semaphorin) 3D): (Segmentation:10-13 somites, RNA in situ) PMID:16971468
- sema3fb (sema domain, immunoglobulin domain (Ig), short basic domain, secreted, (semaphorin) 3Fb): (Pharyngula:Prim-25, RNA in situ) PMID:17879313
- sfrp1a (secreted frizzled-related protein 1a): (Segmentation:14-19 somites, RNA in situ) PMID:16545988; (Segmentation:10-13 somites, RNA in situ) PMID:16545988
- six3a (SIX homeobox 3a): (Pharyngula:Prim-5, RNA in situ) PMID:20533356
- sox9b (SRY-box transcription factor 9b): (Pharyngula:Prim-5, RNA in situ) PMID:15689370
- st3gal8 (ST3 beta-galactoside alpha-2,3-sialyltransferase 8): (Pharyngula:Prim-5, RNA in situ) PMID:25534026
- sulf2a (sulfatase 2a): (Pharyngula:Prim-5, RNA in situ) PMID:20981828; (Segmentation:14-19 somites, RNA in situ) PMID:20981828
- syn2a (synapsin IIa): (Pharyngula:Prim-15, RNA in situ) PMID:25239370
- tbx2a (T-box transcription factor 2a): (Segmentation:20-25 somites, RNA in situ) PMID:24130849; (Hatching:Long-pec, RNA in situ) PMID:24130849; 1 more
- tenm4 (teneurin transmembrane protein 4): (Segmentation:20-25 somites, RNA in situ) PMID:10495292
- tfap2b (transcription factor AP-2 beta): (Pharyngula:Prim-5, RNA in situ) PMID:15944192
- tshz3a (teashirt zinc finger homeobox 3a): (Segmentation:14-19 somites, RNA in situ) PMID:21714061; (Segmentation:20-25 somites, RNA in situ) PMID:21714061
- ucn1 (urocortin 1): (Pharyngula:Prim-5, RNA in situ) PMID:20533356; (Pharyngula:Prim-25, RNA in situ) PMID:20533356; 3 more
- ucn3l (urocortin 3, like): (Hatching:Long-pec, RNA in situ) PMID:20533356; (Larval:Protruding-mouth, RNA in situ) PMID:20533356; 2 more
- vldlr (very low density lipoprotein receptor): (Pharyngula:Prim-5, RNA in situ) PMID:22364494
- wwtr1 (WW domain containing transcription regulator 1): (Segmentation:14-19 somites, immunohistochemistry) PMID:31502954
- ywhag1 (3-monooxygenase/tryptophan 5-monooxygenase activation protein, gamma polypeptide 1): (Pharyngula:Prim-15, RNA in situ); (Pharyngula:Prim-25, RNA in situ)

Further genes annotated to more specific terms (7):
- rfx2 (regulatory factor X, 2 (influences HLA class II expression))
- sb:cb101 (sb:cb101)
- rap1b (RAP1B, member of RAS oncogene family)
- wnt1 (wingless-type MMTV integration site family, member 1)
- atoh1a (atonal bHLH transcription factor 1a)
- sost (sclerostin)
- nr4a2b (nuclear receptor subfamily 4, group A, member 2b)
